Organism: Homo sapiens
Source: Harmonizome dataset Pathway Commons Protein-Protein Interactions
Set type: interacting protein
Association: protein-protein associations from low-throughput or high-throughput protein-protein interaction data
Measurement: association by data aggregation

Genes (230):
SMAD1 BYSL PIGR HSPA1B DDX5 HNRNPU HOXC8 MYH10 BMPR1A PABPC1 FNTA EIF3H RPL11 PPP1CC RPL18A HNRNPA1 PRPF8 AGO3 SNRNP70 HNRNPAB RPS19 RPS12 ITCH YBX3 TMED7
STAMBP DAP3 RPSA RPS5 HBA2 KDM1A PRPF19 MRPS22 YBEY ACVR1 SNRPD1 MRPS35 ELAVL1 TUBA1A EIF3CL RPL7 RTCB USP7 BCLAF1 DDX21 RPS2 EIF3M THRAP3 TUBB4B UBC
ARNT ACVR2B NASP H1-2 ZEB1 OBSL1 HSPA6 RPL6 DDX1 TAB1 EWSR1 GTF3C3 NQO2 FAF1 RPL18 RPL30 TMED10 HNRNPA2B1 POLDIP2 MYL12A DHX57 TOB1 TUBB CTBP1 EIF3A
MYD88 RPS25 SKIC8 TGFBR1 NEDD4L RPS23 PELI1 RPL8 TICAM2 MRPS28 DDX3X PPP1CB RUNX2 TSR1 UBE2O RPS8 CSNK2A2 RPL27A POLR2C POLR2H FKBP1A RPLP2 DYNLL1 HADHB EEF1A2
RPL24 PPP1CA PGGT1B TSLIG3A RPL27 GPC4 EIF3I TGFBR2 RPLP0 ZRANB2 TCEAL1 MAPK6 ARK2C FAM151B YAP1 TMED2 CMAS USP15 RPS6 CAPZA1 RPS14 EIF4EBP3 XRCC6 TMED1 BPIFA1
RPL28 USP9X RPS20 RPS16 RTRAF AXIN1 CUL2 SMAD7 USP34 RPL4 GTF2I AGO1 RPL14 ANP32B SLC25A4 RPL10A RPS11 RPS13 UBA52 RPL23 USP11 MRPS23 ALYREF SMAD2 PRKX
EIF3F ACTR1B SMAD4 SART3 TGFB1 SNRNP200 CSNK2B RPL32 RACK1 SET UBR4 MAP3K7 H4C6 HSPA8 NAP1L1 TAB2 ACVR1B LYZ RPS3 CAPZB RPS4X RPL36 BMPR1B BMPR2 UBR5
H1-3 CTBP2 NPM1 STRAP WWP1 UBB H2BC21 C1QBP EIF3E RNF111 S100A8 YBX1 MRPL12 SMURF2 CSNK2A1 RPS27A WDR5 MRPL17 KPNA2 SKIC3 WWP2 SMURF1 SMAD5 SMAD9 H2BC15
MAMDC2 RPS6KA5 PIAS4 NEDD4 DDA1 CHCHD2 SMAD3 ACVRL1 HNRNPM RPL31 TSC22D1 RPS9 ERH RPS27L ANP32A RPS15A RPL22 TMED9 HADHA ENG BAMBI H2AJ SUPT4H1 TRIM11 TNRC6B
RPL23A SERBP1 RPL10 RPL29 DCAF1

Set: SMAD6
SMAD family member 6. The protein encoded by this gene belongs to the SMAD family of proteins, which are related to Drosophila 'mothers against decapentaplegic' (Mad) and C. elegans Sma. SMAD proteins are signal transducers and transcriptional modulators that mediate multiple signaling pathways. This protein functions in the negative regulation of BMP and TGF-beta/activin-signalling. Multiple transcript variants have been found for this gene.[provided by RefSeq, Sep 2014] (NCBI Entrez Gene Database, 4091)
Link: http://www.ncbi.nlm.nih.gov/gene/4091
